GO term: DNA/RNA helicase activity
Species: Danio rerio
Database: Gene Ontology annotations
Description: Unwinding of a DNA/RNA duplex, i.e. a double helix in which a strand of DNA pairs with a complementary strand of RNA, driven by ATP hydrolysis.
Identifier: GO:0033677
Synonyms: ATP-dependent DNA/RNA helicase activity
Parent terms: is a helicase activity; is a ATP-dependent activity, acting on DNA; is a ATP-dependent activity, acting on RNA; is a catalytic activity, acting on RNA
Child terms with annotated genes: 3'-5' DNA/RNA helicase activity (1)
Aspect: molecular function
Evidence codes: IBA biological aspect of ancestor

Genes annotated directly (1):
- g3bp1 (G3BP stress granule assembly factor 1): enables, IBA

Further genes annotated to more specific terms (1):
dhx9
